GO term: cellular response to interleukin-17
Species: Mus musculus
Database: Gene Ontology annotations
Description: Any process that results in a change in state or activity of a cell (in terms of movement, secretion, enzyme production, gene expression, etc.) as a result of an interleukin-17 stimulus.
Identifier: GO:0097398
Synonyms: cellular response to IL-17
Parent terms: is a cellular response to cytokine stimulus; is a response to interleukin-17
Child terms with annotated genes: interleukin-17-mediated signaling pathway (15)
Aspect: biological process
Evidence codes: IDA direct assay; IMP mutant phenotype

Genes annotated directly (14):
- Ccl1 (C-C motif chemokine ligand 1): involved in, IDA (occurs in astrocyte) PMID:30294880
- Cxcl1 (C-X-C motif chemokine ligand 1): involved in, IDA (occurs in astrocyte) PMID:30294880
- Cxcl10 (C-X-C motif chemokine ligand 10): involved in, IDA (occurs in astrocyte) PMID:30294880
- Dcp1b (decapping mRNA 1B): involved in, IDA (part of protein localization to nucleus; part of protein localization to P-body) PMID:29563620
- Il1b (interleukin 1 beta): involved in, IDA (occurs in astrocyte) PMID:30294880
- Il6 (interleukin 6): involved in, IDA (occurs in astrocyte) PMID:30294880
- Mir1896 (microRNA 1896): involved in, IDA PMID:30294880
- Mir409 (microRNA 409): involved in, IDA PMID:30294880
- Nfkb1 (nuclear factor of kappa light polypeptide gene enhancer in B cells 1, p105): involved in, IDA PMID:31164412
- Nfkbiz (nuclear factor of kappa light polypeptide gene enhancer in B cells inhibitor, zeta): involved in, IMP PMID:31164412; IMP PMID:31622280; IDA PMID:31853061
- Socs3 (suppressor of cytokine signaling 3): involved in, IDA (occurs in astrocyte) PMID:30294880
- Srsf1 (serine and arginine-rich splicing factor 1): involved in, IDA (part of protein localization to nucleus; part of protein localization to P-body) PMID:29563620
- Stat3 (signal transducer and activator of transcription 3): involved in, IDA (occurs in astrocyte) PMID:30294880
- Traf3ip2 (TRAF3 interacting protein 2): involved in, IDA (part of protein localization to nucleus; part of protein localization to P-body) PMID:29563620

Further genes annotated to more specific terms (13):
- Ikbke (inhibitor of kappaB kinase epsilon)
- Il17a (interleukin 17A)
- Il17f (interleukin 17F)
- Il17ra (interleukin 17 receptor A)
- Il17rb (interleukin 17 receptor B)
- Il17rc (interleukin 17 receptor C)
- Il17rd (interleukin 17 receptor D)
- Il17re (interleukin 17 receptor E)
- Notch1 (notch 1)
- Traf2 (TNF receptor-associated factor 2)
- Traf5 (TNF receptor-associated factor 5)
- Traf6 (TNF receptor-associated factor 6)
- Usp25 (ubiquitin specific peptidase 25)
